Organism: Homo sapiens
Source: Enrichr library Rare Diseases AutoRIF ARCHS4 Predictions
Set type: genes associated with a disease
Resource: https://amp.pharm.mssm.edu/geneshot/

Genes (200):
A1CF, AADAC, ABCB11, ABCB4, ABCC6, ABCG5, ABCG8, ACAA1, ACOT12, ACOX2, ACSM2A, ACSM2B, ACSM5, ADH1A, ADH1C, ADH4, ADH6, AFM, AGT, AGXT, AGXT2, AKR1C4, ALB, ALDH4A1, AMBP,
AMDHD1, ANG, ANGPTL3, AOX1, APCS, APOA5, APOC1, APOC2, APOC3, APOC4-APOC2, APOF, APOH, ARG1, ASGR2, ASL, BAAT, BHMT, BHMT2, C1RL, C1S, C2, C3, C3P1, C4A, C4B,
C4BPA, C5, C6, C8A, C8B, C9, CES1, CFB, CFH, CFHR1, CFHR2, CFHR3, CFHR4, CFHR5, CPB2, CYP27A1, CYP2A6, CYP2B6, CYP2C18, CYP2C8, CYP2C9, CYP2D6, CYP2E1, CYP4A11, CYP4A22,
CYP4F2, CYP4F3, CYP8B1, DMGDH, DPYS, EHHADH, ENTPD5, EPHX1, F11, F12, F13B, F2, F7, F9, FCN2, FETUB, FGA, FGB, FGG, FGL1, FMO3, FMO5, FTCD, G6PC1, GATM,
GBP7, GCKR, GJB1, GLYAT, GLYATL1, GLYCTK, GNMT, GYS2, H6PD, HABP2, HAO1, HAO2, HGD, HGFAC, HNF4A, HP, HPD, HPN, HPR, HPX, HRG, HSD17B6, INHBC, ITIH1, ITIH3,
ITIH4, KHK, KNG1, LPA, LRG1, MASP2, MAT1A, MBL2, MST1, MTND4P20, NAT2, NR1H4, NR1I2, OIT3, ORM1, ORM2, OSGIN1, OTC, PAH, PCK1, PCK2, PGLYRP2, PLA2G12B, PLG, PLGLB2,
PON1, POR, PROC, PRODH2, RBP4, RBP5, RGN, RP11-400G3.5, RP4-608O15.3, RP5-966M1.6, SAA4, SDS, SEC16B, SELENOP, SERPINA1, SERPINA10, SERPINA4, SERPINC1, SERPIND1, SERPINF2, SHMT1, SLC10A1, SLC22A1, SLC22A10, SLC22A7,
SLC25A47, SLC27A2, SLC28A1, SLC2A2, SLC38A3, SLCO1B1, SULT2A1, TAT, TDO2, TF, TFR2, TMBIM1, TMEM176A, TMPRSS6, UGT1A1, UGT1A3, UGT1A4, UGT1A9, UGT2B10, UGT2B15, UGT2B4, UGT2B7, UROC1, VNN1, VTN

Gene list: Hyperbilirubinemia type 1
